Organism: Rattus norvegicus
Source: miRDB v6.0
Method: targets predicted by MirTarget, scored from 50 to 100; a score above 80 is most likely real

Predicted targets, score 80 to 90 (48):
Cep76 Rbpj Slc22a2 Gnas Lats2 Rnf152 Sirt3 Adamts4 Epha4 Tspyl1 Ppp1cc Mdm2 Fam135a Xk Cul3 Brms1l Hus1 Rnf138 Dld Arl5b Pdp1 Cntn4 Chrna5 Kcnj3 Gosr2
Epm2aip1 Fank1 Dock9 Cd164 Mei4 Cth Olr1271 Mblac2 Bcl11b Alg8 Metap1 Dpf2 Crebzf Adk Prkrip1 Atp1b3 Prkci Cyp4v3 Sult4a1 Ctnnd2 Rbm14 Nedd1 Ppp1cb

Predicted targets, score 90 to 100 (33):
Lrrn1, Pank1, Ptp4a1, Ptpn4, Srsf9, Lgalsl, Ppp3r1, Pip5k1b, Ppfibp2, Agap1, Mob4, Mycn, Hbegf, Fam120a, Donson, Mier3, Dmrta1, Cyp26b1, Gfm1, Adgrl2, Hells, Map4k3, Pcbp2, Gja1, Flrt3,
Dmp1, Lima1, Arhgap11a, Zfp281, Tob1, Wasl, Trim23, Cggbp1

Transcript models since retired from RefSeq, score 80 or more (1):
- NM_001014170

microRNA: rno-miR-190b-3p
